Transcription factor: PROP1 (PROP paired-like homeobox 1)
Species: Homo sapiens
Database: ChEA3 tissue library, muscle
Content: genes co-expressed with the factor in samples of this tissue

Co-expressed genes (300):
C1DP3, NUP58P1, ZNF705D, RP11-1396O13.13, ZNF705G, ZNF705A, PRSS58, USP29, DEFB119, FAM90A10, RP11-432M8.1, RP11-321E2.11, C1DP2, PRR23D2, SRSF8, CTC-278L1.1, AC009237.13, ZSCAN5DP, ZSCAN5C, KLF18, PRR23D1, DDIAS, AC073135.3, RP11-366M4.19, AL008723.1,
ZNF705EP, CAB39P1, FAM90A27P, B3GALNT2P1, CTD-2557P19.4, RP11-440D17.5, RP1-20I3.3, C1DP4, DBR1, RP11-123G9.1, PRELID3BP4, CTBP2P2, FAM90A13, RP11-60C6.8, SETP21, TMEM244, NLRP4, RP1-102E24.6, TRIM51DP, NXF1, CTC-360J11.6, RBBP6, PRELID3BP6, NFYA, RP11-404J24.1,
FAM90A28P, FRG2, NT5C1B-RDH14, ZNF217, RP11-366M4.8, RP11-435F17.3, TPRX2, RP11-432M8.2, BRDTP1, GTF2F1, ZSCAN4, TPRX1, PRAMEF26, RP11-432M8.13, RP11-360K13.2, FRG2B, RFPL4B, PRAMEF9, RP11-56P9.11, PRAMEF33, NT5C1B, TRIM51BP, RP11-60C6.6, PNP, PRAMEF15,
PRAMEF8, CTB-25J19.1, AC073135.2, PRAMEF18, RFPL1, CTD-2325A15.3, SLC34A2, FAM90A17, TRIM51CP, PRAMEF20, RPL7P35, RP11-60C6.5, CTC-360J11.5, PRAMEF28P, RP11-265D19.6, HNRNPCL2, TRIM64FP, CTC-512J14.5, PRAMEF1, TRIM43CP, NEUROG2, TRIM51, HNRNPCL3, PRAMEF36P, TRIM53CP,
RP11-321E2.13, ZSCAN5B, RFPL2, PRAMEF14, RBMXP4, ALYREF, RP11-735A19.2, KDM4E, DUX4L1, DUX4L2, DUX4L3, DUX4L5, DUX4L6, TRIM51G, AC009237.4, PRAMEF12, RP11-432M8.8, CLEC17A, TRIM48, EOMES, TRIM51HP, RP11-56P9.4, TRIM43B, CCNA1, RP11-432M8.17,
AC004870.5, PRAMEF5, TRIM49B, KHDC1P1, TRIM49C, PRAMEF6, RP11-432M8.11, MBD3L5, STARP1, TRIM51EP, FAM90A25P, RP11-569D9.5, CTD-2132H18.5, TRIM43, PRAMEF11, ZNF280A, ZNF551, TRIM64, RP11-554D14.4, RP11-707M1.9, GPBAR1, KHDC1L, PRAMEF25, FRG2C, ZIM3,
FAM90A2P, DNTT, MBD3L2, RP11-366M4.14, HNRNPCL1, FRG2EP, PRAMEF7, RP11-257K9.8, UGT2B28, TRIM51FP, RP11-321E2.6, ZNF296, SSU72L4, PRAMEF13, RP11-432M8.9, SPAG11A, SIAH1, TRIM53BP, TRIM64B, CT476828.1, CT476828.10, CT476828.12, CT476828.13, CT476828.14, CT476828.16,
CT476828.17, CT476828.18, CT476828.19, CT476828.2, CT476828.23, CT476828.24, CT476828.25, CT476828.3, CT476828.4, CT476828.6, CT476828.9, KLF17, DUX4L8, RFPL3S, INSM1, DUXA, SPANXN5, RP11-397G17.1, ALPG, MBD3L3, RP11-1195F20.7, SNAI1P1, LEUTX, DPPA3, CTB-14A14.2,
SPTY2D1, SSU72L5, KRT19P1, PSPN, RP11-439I14.1, PRAMEF10, ZNF878, ZNHIT6, RP11-1217F2.22, TRIM53AP, HM190170.1, FOXR1, ZNF214, SSU72L2, RP11-10F11.3, RP11-506B6.7, ATP5PBP7, RP11-456P18.2, PRAMEF22, PRAMEF17, FRG2FP, BECN2, RP11-471N19.1, TRIM49D1, PRAMEF31P,
ZYG11AP1, CTR9, SRRT, PRAMEF34P, APOOP2, RPL23AP76, ODC1, TRIM64EP, TRIM49D2, RP11-680E19.2, TRIM60, PRAMEF32P, CT476828.11, CT476828.22, RP11-75A9.1, UGT2B24P, PRAMEF2, FAM90A23, PRAMEF30P, RP11-321E2.5, DBET, UGT2B27P, TAF4B, RP11-466J24.1, PRAMEF4,
ATP5PBP3, CTAGE11P, RP11-63E5.1, PRELID3BP7, RP11-321E2.10, ZNF679, ZNF735, RP11-72M10.2, RP11-1236K1.8, RP11-88I21.1, SYNJ1, ABHD17AP8, EIF4A3, RFPL3, CTD-2342I9.1, RP11-365H23.1, SEPTIN14P12, TRBV11-1, RP11-351I21.7, RAD23BP3, AC084121.17, FAM90A26, SPANXN3, RP11-313I2.10, MBD3L4,
TFIP11, PRR20C, EXOSC10, FAM90A22, KRT8P50, CTC-287O8.1, ZNF705B, RP11-738O11.9, RP11-219H23.2, ASS1P10, HTR1A, SNX33P1, CDK4, DUSP21, RP11-466G12.2, DRGX, OR2B6, RP11-393N21.1, RP11-313I2.7, KLHL15, PIGHP1, FAM90A9, LLNLF-136C3.1, USP17L8, HMGB3P23
